resistance to chemicals: increased (azaserine)
Saccharomyces cerevisiae S288C, Saccharomyces Genome Database phenotype annotations

Parent terms: is a resistance to chemicals: increased

Genes whose perturbation gives this phenotype (1):
- SPO21 (Spo21p): null, large-scale survey PMID:10407277
